Organism: Mus musculus
Source: CellMarker 2.0
Tissue: Skin
Condition: normal

Marker genes (10):
- Pmel (premelanosome protein): experiment (PMID 31494092, 34108685)
- Kit (Kit proto-oncogene receptor tyrosine kinase): experiment (PMID 31494092, 34108685)
- Mcoln3 (mucolipin 3): experiment (PMID 34108685)
- Mitf (melanogenesis associated transcription factor): experiment (PMID 31494092, 34108685)
- Mlana (melan-A): experiment (PMID 34716325)
- Tyrp1 (tyrosinase-related protein 1): experiment (PMID 31494092)
- Dct (dopachrome tautomerase): reported as Tyrp2; experiment (PMID 31494092, 32990218, 34108685)
- Plp1 (proteolipid protein (myelin) 1): experiment (PMID 32990218)
- Ednrb (endothelin receptor type B): experiment (PMID 31494092)
- Nfe2l2 (nuclear factor, erythroid derived 2, like 2): experiment (PMID 32978520)

Cell type: Melanocyte, Skin
Cell Ontology: CL:0000148
Papers: CD49f high Defines a Distinct Skin Mesenchymal Stem Cell Population Capable of Hair Follicle Epithelial Cell Maintenance. The Journal of investigative dermatology 2019 (PMID 31494092) | The transcription factor NRF2 enhances melanoma malignancy by blocking differentiation and inducing COX2 expression. Oncogene 2020 (PMID 32978520) | Lef19 expression in fibroblasts maintains developmental potential in adult skin to regenerate wounds. eLife 2020 (PMID 32990218) | Tracing the origin of hair follicle stem cells. Nature 2021 (PMID 34108685) | The serine proteases dipeptidyl-peptidase 4 and urokinase are key molecules in human and mouse scar formation. Nature communications 2021 (PMID 34716325)
